PMC5314349-srep42899-s1.xls-7 Down miRNAs 148 genes-TGF- Β Signaling 45
Homo sapiens, Enrichr library Rummagene signatures

Study: PMC5314349
Set type: gene sets mined from supplementary tables of open-access papers
Resource: https://rummagene.com/

Labelled down (45):
- KRAS (KRas proto-oncogene, GTPase)
- MAPK3 (mitogen-activated protein kinase 3)
- MAP2K6 (mitogen-activated protein kinase kinase 6)
- EP300 (EP300 lysine acetyltransferase)
- MAP3K7 (mitogen-activated protein kinase kinase kinase 7)
- ACVR1B (activin A receptor type 1B)
- TFE3 (transcription factor binding to IGHM enhancer 3)
- MAPK14 (mitogen-activated protein kinase 14)
- BMPR1A (bone morphogenetic protein receptor type 1A)
- ACVR2A (activin A receptor type 2A)
- SMAD2 (SMAD family member 2)
- GRB2 (growth factor receptor bound protein 2)
- HNF4A (hepatocyte nuclear factor 4 alpha)
- MAPK1 (mitogen-activated protein kinase 1)
- RNF111 (ring finger protein 111)
- SMAD5 (SMAD family member 5)
- MAP2K4 (mitogen-activated protein kinase kinase 4)
- TRAF6 (TNF receptor associated factor 6)
- TAB1 (TGF-beta activated kinase 1 (MAP3K7) binding protein 1)
- SMAD7 (SMAD family member 7)
- TGFBR1 (transforming growth factor beta receptor 1)
- INHBB (inhibin subunit beta B)
- PMEPA1 (prostate transmembrane protein, androgen induced 1)
- SOS1 (SOS Ras/Rac guanine nucleotide exchange factor 1)
- VDR (vitamin D receptor)
- HRAS (HRas proto-oncogene, GTPase)
- CREBBP (CREB binding lysine acetyltransferase)
- INHBC (inhibin subunit beta C)
- SMAD4 (SMAD family member 4)
- SERPINE1 (serpin family E member 1)
- MAPK13 (mitogen-activated protein kinase 13)
- ZFYVE9 (zinc finger FYVE-type containing 9)
- SMAD9 (SMAD family member 9)
- TGFBR2 (transforming growth factor beta receptor 2)
- TLX2 (T cell leukemia homeobox 2)
- SMAD3 (SMAD family member 3)
- NRAS (NRAS proto-oncogene, GTPase)
- INHA (inhibin subunit alpha)
- MRAS (muscle RAS oncogene homolog)
- ACVR1 (activin A receptor type 1)
- BMPR1B (bone morphogenetic protein receptor type 1B)
- HOXC9 (homeobox C9)
- ACVR2B (activin A receptor type 2B)
- SMURF1 (SMAD specific E3 ubiquitin protein ligase 1)
- ACVR1C (activin A receptor type 1C)
